# Abnormal mental state

Organism: Homo sapiens
Source: DisGeNET, all sources
Class: Mental or Behavioral Dysfunction

Score 0.1 to 0.3 (1):
ACAT1

Score below 0.1, mostly text-mined (22):
- FMR1 (fragile X messenger ribonucleoprotein 1)
- CSF2 (colony stimulating factor 2)
- AFF2 (ALF transcription elongation factor 2)
- LAMC2 (laminin subunit gamma 2)
- SPG11 (SPG11 vesicle trafficking associated, spatacsin)
- APOE (apolipoprotein E)
- BDNF (brain derived neurotrophic factor)
- CA2 (carbonic anhydrase 2)
- DLG4 (discs large MAGUK scaffold protein 4)
- DYRK1A (dual specificity tyrosine phosphorylation regulated kinase 1A)
- GCLC (glutamate-cysteine ligase catalytic subunit)
- GPS2 (G protein pathway suppressor 2)
- HRAS (HRas proto-oncogene, GTPase)
- SLC5A2 (solute carrier family 5 member 2)
- UGCG (UDP-glucose ceramide glucosyltransferase)
- CHL1 (cell adhesion molecule L1 like)
- GABARAP (GABA type A receptor-associated protein)
- VCX (variable charge X-linked)
- GBA2 (glucosylceramidase beta 2)
- NSD1 (nuclear receptor binding SET domain protein 1)
- FMR1-IT1 (FMR1 intronic transcript 1)
- RN7SL263P (RNA, 7SL, cytoplasmic 263, pseudogene)

UMLS: C0278061
